female meiosis II (GO:0007147)
Drosophila melanogaster, FlyEnrichr library GO Biological Process GeneRIF

Set type: genes linked to the term through PubMed papers that mention both

Genes (11):
aurB, cal1, Cenp-C, Incenp, mei-S332, nesd, ord, p53, SMC1, sunn, Top2
